guanyl-nucleotide exchange factor complex
Saccharomyces cerevisiae S288C, Gene Ontology annotations

A protein complex that stimulates the exchange of guanyl nucleotides associated with a GTPase.

Identifier: GO:0032045
Parent terms: is a intracellular protein-containing complex
Child terms with annotated genes: eukaryotic translation initiation factor 2B complex (5); Ric1-Rgp1 guanyl-nucleotide exchange factor complex (2); Mon1-Ccz1 complex (2); Ragulator complex (6)
Aspect: cellular component
Evidence codes: IDA direct assay; IGI genetic interaction; IPI physical interaction

Genes annotated directly (7):
- GCN3 (translation initiation factor eIF2B subunit alpha): part of, IDA PMID:8506384
- GCD7 (translation initiation factor eIF2B subunit beta): part of, IPI with GCN3 PMID:8336705; IPI with GCD2 PMID:8336705; IPI with GCD1 PMID:8336705; IDA PMID:8506384
- RIC1 (Ric1p): part of, IDA PMID:10990452
- GCD2 (translation initiation factor eIF2B subunit delta): part of, IGI with GCN3 PMID:8336705; IDA PMID:8506384
- GCD6 (translation initiation factor eIF2B catalytic subunit epsilon): part of, IPI with GCN3 PMID:8336705; IPI with GCD2 PMID:8336705; IPI with GCD1 PMID:8336705; IDA PMID:8506384; 2 more
- GCD1 (translation initiation factor eIF2B subunit gamma): part of, IDA PMID:8506384; IDA PMID:9472020; IPI with GCD6 PMID:9472020
- RGP1 (Rgp1p): part of, IDA PMID:10990452

Further genes annotated to more specific terms (8):
CCZ1, EGO2, GTR1, GTR2, LTV1, MEH1, MON1, SLM4
